Organism: Gallus gallus
Source: Gene Ontology annotations
Aspect: cellular component
Evidence codes: IBA biological aspect of ancestor; IEA electronic annotation; ISA sequence alignment

Genes annotated directly (3):
- ATVR1: part of, IEA; ISA PMID:10885742
- ACVR1C: part of, IBA; IEA
- ACVR1B: part of, IBA; IEA

Genes annotated directly: part of, IBA (4):
ACVR2B, ACVR2A, TGFBR2, TGFBR2L

GO term: activin receptor complex
A protein complex that acts as an activin receptor. Heterodimeric activin receptors, comprising one Type I activin receptor and one Type II receptor polypeptide, and heterotrimeric receptors have been observed.
Identifier: GO:0048179
Parent terms: is a plasma membrane signaling receptor complex; is a serine/threonine protein kinase complex
